Organism: Homo sapiens
Source: Harmonizome dataset GO Cellular Component Annotations 2015
Set type: cellular component

Genes (8):
- MAGI2 (membrane associated guanylate kinase, WW and PDZ domain containing 2)
- NPHS1 (NPHS1 adhesion molecule, nephrin)
- F11R (F11 receptor)
- TRPC6 (transient receptor potential cation channel subfamily C member 6)
- KIRREL2 (kirre like nephrin family adhesion molecule 2)
- NPHS2 (NPHS2 stomatin family member, podocin)
- PODXL (podocalyxin like)
- IQGAP1 (IQ motif containing GTPase activating protein 1)

Set: filtration diaphragm
A specialized cell-cell junction found between the cells of the excretory system, which provides a barrier for filtration of blood or hemolymph. (Gene Ontology, GO_0036056)
Link: http://amigo.geneontology.org/amigo/term/GO:0036056
